Disease: arrhythmogenic right ventricular dysplasia 13
Species: Homo sapiens
Database: GenCC gene-disease validity submissions
Identifier: MONDO:0000908

Genes (1):
- CTNNA3 (catenin alpha 3): limited (autosomal dominant, Ambry Genetics); limited (autosomal dominant, Labcorp Genetics (formerly Invitae)) PMID:21254927 PMID:23136403
